chromatin-protein adaptor activity
Saccharomyces cerevisiae S288C, Gene Ontology annotations

An adaptor activity that brings together a protein and a region of the chromatin, such as a nucleosome, to establish or maintain the chromatin localization of the protein, or the complex to which it belongs.

Identifier: GO:0140463
Synonyms: chromatin adaptor; chromatin adaptor activity; chromatin receptor; chromatin-protein adaptor; protein-chromatin adaptor activity
Parent terms: is a protein-macromolecule adaptor activity
Child terms with annotated genes: histone reader activity (21)
Aspect: molecular function
Evidence codes: IBA biological aspect of ancestor

Genes annotated directly (3):
- CUS2 (U2 snRNP complex subunit CUS2): enables, IBA
- DPB11 (protein kinase activating protein DPB11): enables, IBA
- RAD24 (Rad24p): enables, IBA

Further genes annotated to more specific terms (21):
CTI6, SWD3, RAD9, GCN5, YAF9, PHO23, SPP1, YNG2, RSC4, NTO1, STH1, EAF3, CHD1, BDF2, SNF2, SET3, BDF1, YNG1, BYE1, SGF29, JHD1
